central element
Xenopus tropicalis, Gene Ontology annotations

A structural unit of the synaptonemal complex found between the lateral elements.

Identifier: GO:0000801
Parent terms: is a cellular anatomical structure; part of synaptonemal complex
Aspect: cellular component
Evidence codes: IBA biological aspect of ancestor; IEA electronic annotation

Genes annotated directly (4):
- six6os1 (six6 opposite strand transcript 1): is active in, IBA
- syce2 (synaptonemal complex central element protein 2): located in, IEA | is active in, IBA
- sycp1 (synaptonemal complex protein 1): is active in, IBA
- tex11 (testis expressed 11): is active in, IBA
